catecholaminergic polymorphic ventricular tachycardia 1
Mus musculus, Alliance of Genome Resources disease annotations

A catecholaminergic polymorphic ventricular tachycardia that is characterized by autosomal dominant inheritance and has material basis in heterozygous mutation in the RYR2 gene on chromosome 1q43.

Identifier: DOID:0060675
Synonyms: arrhythmogenic right ventricular cardiomyopathy 2; arrhythmogenic right ventricular cardiomyopathy type 2; arrhythmogenic right ventricular dysplasia 2; ARVC2; ARVD2; catecholaminergic polymorphic ventricular tachycardia 1, with or without atrial dysfunction and/or dilated cardiomyopathy
Parent terms: is a arrhythmogenic right ventricular cardiomyopathy; is a catecholaminergic polymorphic ventricular tachycardia; is a dilated cardiomyopathy
Evidence codes: IEA electronic annotation; TAS traceable author statement

Associated genes (1):
- Ryr2 (ryanodine receptor 2, cardiac): implicated, TAS (Ryr2<tm1Slh>) PMID:27482086; TAS (Ryr2<tm1Slh>) PMID:16873551; TAS (Ryr2<tm2Hhv>) PMID:23152493; 7 more | implicated via orthology, IEA based on RYR2 (Hsa)
